PML body
Mus musculus, Gene Ontology annotations

A class of nuclear body; they react against SP100 auto-antibodies (PML, promyelocytic leukemia); cells typically contain 10-30 PML bodies per nucleus; alterations in the localization of PML bodies occurs after viral infection.

Identifier: GO:0016605
Synonyms: ND10; PML NB; PML nuclear body
Parent terms: is a nuclear body
Aspect: cellular component
Evidence codes: IBA biological aspect of ancestor; IDA direct assay; IEA electronic annotation; IMP mutant phenotype; ISO sequence orthology; ISS sequence or structural similarity; TAS traceable author statement

Genes annotated directly (47):
- Blm (Bloom syndrome, RecQ like helicase): colocalizes with, ISO | located in, ISO
- Calcoco2 (calcium binding and coiled-coil domain 2): is active in, IBA | located in, ISO
- Tenm2 (teneurin transmembrane protein 2): located in, ISS; IEA
- Morc3 (microrchidia 3): is active in, IBA; ISO | located in, IDA (part of fibroblast) PMID:17332504; IEA; ISO PMID:17332504
- Lrch4 (leucine-rich repeats and calponin homology (CH) domain containing 4): is active in, IBA | located in, IEA
- Sumo1 (small ubiquitin-like modifier 1): colocalizes with, IBA; ISO | located in, TAS PMID:14555234; ISS; IEA; ISO
- Hipk1 (homeodomain interacting protein kinase 1): is active in, IBA | located in, IDA PMID:12529400; IEA
- Rnf4 (ring finger protein 4): colocalizes with, IBA; IEA; ISO | located in, IEA; ISO
- Hipk2 (homeodomain interacting protein kinase 2): colocalizes with, IBA; IEA; ISO | located in, TAS PMID:12529400; IEA
- Senp2 (SUMO/sentrin specific peptidase 2): colocalizes with, IDA PMID:12419228 | located in, IEA
- Csnk2a1 (casein kinase 2, alpha 1 polypeptide): is active in, ISO
- Rpa1 (replication protein A1): colocalizes with, ISO | located in, ISO; IEA
- Rnf6 (ring finger protein (C3H2C3 type) 6): located in, IDA PMID:11971979; IEA
- Tdg (thymine DNA glycosylase): located in, IDA PMID:15569683
- Tdp2 (tyrosyl-DNA phosphodiesterase 2): is active in, IBA | located in, ISS; IEA; ISO
- Dapk3 (death-associated protein kinase 3): located in, IDA PMID:12917339; IEA
- Pml (promyelocytic leukemia): is active in, IBA | located in, IMP PMID:10779416; IDA PMID:16461359; IDA PMID:19033381; IDA PMID:22904064; 3 more
- Lrrc28 (leucine rich repeat containing 28): is active in, IBA
- Casp8ap2 (caspase 8 associated protein 2): is active in, IBA | located in, ISS; IEA; ISO
- Nr2c1 (nuclear receptor subfamily 2, group C, member 1): located in, IDA PMID:18682553; IEA
- Sp100 (nuclear antigen Sp100): located in, IEA; ISO; ISO PMID:17332504
- Nbn (nibrin): located in, IDA PMID:23444137; IEA; ISO
- Topors (topoisomerase I binding, arginine/serine-rich): colocalizes with, ISO | located in, ISS; IEA; ISO
- Pias2 (protein inhibitor of activated STAT 2): colocalizes with, ISS; IEA; ISO | located in, IEA
- Rpa2 (replication protein A2): colocalizes with, ISO | located in, ISS; IEA; ISO
- Zcchc12 (zinc finger, CCHC domain containing 12): located in, IDA PMID:19416967
- Smc5 (structural maintenance of chromosomes 5): located in, IMP PMID:19793919; ISS; IEA; ISO
- Mtor (mechanistic target of rapamycin kinase): colocalizes with, IDA PMID:16915281 | located in, IEA
- Atrx (ATRX, chromatin remodeler): located in, IDA PMID:23444137; IEA
- Mlip (muscular LMNA-interacting protein): located in, IDA PMID:21498514; IEA
- Sptbn4 (spectrin beta, non-erythrocytic 4): located in, IEA; ISO; ISS PMID:11294830
- Smc6 (structural maintenance of chromosomes 6): located in, TAS PMID:19793919; ISS; IEA; ISO
- Daxx (Fas death domain-associated protein): is active in, IBA | located in, IDA PMID:10684855; IDA PMID:11971979; IDA PMID:12529400; IDA PMID:12917339; 5 more
- Atr (ataxia telangiectasia and Rad3 related): located in, ISS; ISO
- Gcna (germ cell nuclear acidic protein): located in, IDA PMID:31839538; IEA
- Tert (telomerase reverse transcriptase): colocalizes with, IEA; ISO | located in, IEA
- N4bp1 (NEDD4 binding protein 1): is active in, IBA | located in, IDA PMID:20233849; IEA
- Ski (ski proto-oncogene): located in, ISS; ISO; IEA
- Eif3e (eukaryotic translation initiation factor 3, subunit E): colocalizes with, IEA; ISO | located in, IEA
- Pias1 (protein inhibitor of activated STAT 1): colocalizes with, IDA PMID:22406621 | located in, IEA
- Cbx5 (chromobox 5): colocalizes with, IEA; ISO
- Klhl20 (kelch-like 20): is active in, IBA | located in, ISS; IEA; ISO
- Mre11a (MRE11A homolog A, double strand break repair nuclease): located in, IDA PMID:23444137; IEA; ISO
- Hipk3 (homeodomain interacting protein kinase 3): is active in, IBA | located in, IDA PMID:11034606; IEA
- Usp7 (ubiquitin specific peptidase 7): is active in, ISO | located in, IEA
- Csnk2b (casein kinase 2, beta polypeptide): is active in, IEA; ISO
- Ankrd2 (ankyrin repeat domain 2): located in, IDA (part of myoblast) PMID:24434510; IEA

Genes annotated directly: located in, ISO (11):
Csprs, Isg20, Magea2, Magea4, Magea5, Magea9, Max, Rpain, Skil, Trim16, Zbtb16

Genes annotated directly: located in, IEA; ISO (17):
Basp1 Cdk9 Chd3 Park7 Rad51 Satb1 Simc1 Sirt1 Slf2 Sqstm1 Top3a Topbp1 Trim8 Trp53 Ube2i Zfp451 Zmym2

Genes annotated directly: located in, ISS; IEA; ISO (13):
- Chek2 (checkpoint kinase 2)
- Chfr (checkpoint with forkhead and ring finger domains)
- Ciita (class II transactivator)
- Elf4 (E74 like ETS transcription factor 4)
- Hsf1 (heat shock factor 1)
- Ikbke (inhibitor of kappaB kinase epsilon)
- Kat6a (K(lysine) acetyltransferase 6A)
- Mapk7 (mitogen-activated protein kinase 7)
- Nsmce2 (NSE2/MMS21 homolog, SMC5-SMC6 complex SUMO ligase)
- Rb1 (RB transcriptional corepressor 1)
- Sumo2 (small ubiquitin-like modifier 2)
- Sumo3 (small ubiquitin-like modifier 3)
- Wdfy3 (WD repeat and FYVE domain containing 3)

Genes annotated directly: located in, IEA (25):
Akap8l, Bmal1, Ciart, Eif4enif1, Hira, Hmbox1, Mknk2, Nfe2, Patl1, Pias4, Ppargc1a, Pten, Rdm1, Rere, Rfwd3, Rgs14, Rnf111, Sp3, Spn, Tcf7l2, Thap1, Trim27, Trp53inp1, Trp53inp2, Ubn1
